# activation of innate immune response

Organism: Gallus gallus
Source: Gene Ontology annotations
Aspect: biological process
Evidence codes: IBA biological aspect of ancestor; IEA electronic annotation; ISS sequence or structural similarity

Any process that initiates an innate immune response. Innate immune responses are defense responses mediated by germline encoded components that directly recognize components of potential pathogens. Examples of this process include activation of the hypersensitive response of Arabidopsis thaliana and activation of any NOD or TLR signaling pathway in vertebrate species.

Genes annotated directly (6):
- CGAS (cyclic GMP-AMP synthase): involved in, IBA; IEA
- TBK1 (TANK binding kinase 1): involved in, ISS; IEA
- CARD8 (caspase recruitment domain family, member 8): involved in, IBA
- IKBKE (inhibitor of nuclear factor kappa B kinase subunit epsilon): involved in, IBA
- TMEM173 (transmembrane protein 173): involved in, IEA; IBA; ISS
- CASP6 (caspase 6): involved in, ISS; IEA

Genes annotated directly: involved in, IEA (11):
MATR3 PRKDC PSPC1 SFPQ TLR7 RBM14 NONO TOMM70 HEXIM1 SIN3A XRCC5

Further genes annotated to more specific terms (54):
A0A8V0XYT6 ALPK1 BECN1 BIRC8 C1orf106 CCDC92 CD14 CHUK DDX41 DHX58 HSPD1 IFIH1 IPO5 IRAK2 IRAK4 IRF5 IRF7 LRRC19 LY96 MAPKAPK2 MAPKAPK3 MYD88 NFKBIZ NOD1 OTU
PHB2 PIK3AP1 PRKCE RAB11FIP2 RELA RIPK2 RNF144A RNF34 RPS6KA3 S100A14 TICAM1 TIRAP TLR15 TLR16 TLR17 TLR21 TLR2A TLR2B TLR3 TLR4 TLR5 TNIP2 TNIP3 TRAF3IP3 TRAF6
TRIL TRIM25 UNC93B1 YWHAE

Identifier: GO:0002218
Parent terms: is a activation of immune response; is a positive regulation of innate immune response
Child terms with annotated genes: innate immune response-activating signaling pathway (56)
